ureter morphogenesis
Canis lupus familiaris, Gene Ontology annotations

The process in which the anatomical structures of the ureter are generated and organized. The ureter is a muscular tube that transports urine from the kidney to the urinary bladder.

Identifier: GO:0072197
Parent terms: is a animal organ morphogenesis; is a tube morphogenesis; part of ureter development
Aspect: biological process
Evidence codes: IEA electronic annotation

Genes annotated directly (1):
- BMP4 (bone morphogenetic protein 4): involved in, IEA
